GO term: monoamine:proton antiporter activity
Species: Macaca mulatta
Database: Gene Ontology annotations
Description: Enables the transfer of a solute or solutes from one side of a membrane to the other according to the reaction: H+(out) + monoamine(in) = H+(in) + monoamine(out).
Identifier: GO:0015311
Synonyms: monoamine:hydrogen antiporter activity
Parent terms: is a monoamine transmembrane transporter activity; is a proton transmembrane transporter activity; is a antiporter activity
Aspect: molecular function
Evidence codes: IBA biological aspect of ancestor; IEA electronic annotation

Genes annotated directly: enables, IBA; IEA (4):
SLC18A1, SLC18B1, SLC18A3, SLC18A2
